Phenotype: abnormal cochlea morphology
Species: Mus musculus
Database: Mouse Genome Informatics, Mammalian Phenotype annotations of single-gene genotypes
Description: any structural anomaly of the spiral-shaped bony canal in the inner ear containing the hair cells that transduce sound
Identifier: MP:0000031
Parent terms: is a abnormal inner ear morphology
Child terms with annotated genes: cochlear degeneration (66); absent cochlea (6); decreased cochlea coiling (17); abnormal scala tympani morphology (5); abnormal scala vestibuli morphology (6); abnormal scala media morphology (245); abnormal cochlear sensory epithelium morphology (215); abnormal cochlear modiolus morphology (1); abnormal spiral limbus morphology (8); abnormal Rosenthal canal morphology (4); abnormal basilar membrane morphology (5); abnormal cochlear basement membrane morphology (2); abnormal Reissner membrane morphology (19); abnormal Boettcher cell morphology (1); abnormal cochlea size (6); abnormal cochlear sensory neuron innervation pattern (22)

Genes whose perturbation gives this phenotype (60):
- Apoe (apolipoprotein E): Apoe<tm1Unc>/Apoe<tm1Unc> PMID:16051453
- Atp6v1b1 (ATPase, H+ transporting, lysosomal V1 subunit B1): Atp6v1b1<vtx>/Atp6v1b1<vtx> PMID:28934385
- Atp8b1 (ATPase, class I, type 8B, member 1): Atp8b1<tm1Nbf>/Atp8b1<tm1Nbf> PMID:19478059
- Bdnf (brain derived neurotrophic factor): Bdnf<tm1(Ntf3)Pern>/Bdnf<tm1(Ntf3)Pern> PMID:12620975
- Bmp7 (bone morphogenetic protein 7): Bmp7<tm1.2Dgra>/Bmp7<tm1.2Dgra> PMID:19127565
- Cdh23 (cadherin related 23 (otocadherin)): Cdh23<v-bus>/Cdh23<v-bus> PMID:8790740
- Col11a1 (collagen, type XI, alpha 1): Col11a1<cho>/Col11a1<cho> PMID:1952599
- Dchs1 (dachsous cadherin related 1): Dchs1<tm1.2Irv>/Dchs1<tm1.2Irv> PMID:21303848
- Dlx5 (distal-less homeobox 5): Dlx5<tm1Jlr>/Dlx5<tm1Jlr> PMID:10433912; Dlx5<tm1Levi>/Dlx5<tm1Levi> PMID:12142028
- Ednrb (endothelin receptor type B): Ednrb<WS4>/Ednrb<WS4> PMID:11773966
- Emx2 (empty spiracles homeobox 2): Emx2<Pdo>/Emx2<+> PMID:20057387
- Eya1 (EYA transcriptional coactivator and phosphatase 1): Eya1<bor>/Eya1<bor> PMID:14517553; Eya1<bor>/Eya1<tm1Rilm> PMID:18678597; Eya1<bor>/Eya1<bor> PMID:18678597; 1 more
- Fat4 (FAT atypical cadherin 4): Fat4<tm1.1Hmc>/Fat4<tm1.1Hmc> PMID:18604206; Fat4<tm1.1Hmc>/Fat4<tm1.1Hmc> PMID:21303848
- Fgf10 (fibroblast growth factor 10): Fgf10<tm1Wss>/Fgf10<tm1Wss> PMID:12761848
- Fgf3 (fibroblast growth factor 3): Fgf3<tm1Mrc>/Fgf3<tm1Mrc> PMID:8223243
- Fgfr2 (fibroblast growth factor receptor 2): Fgfr2<tm1.1Dsn>/Fgfr2<tm1.1Dsn> PMID:10934262
- Fgfr3 (fibroblast growth factor receptor 3): Fgfr3<tm1Dor>/Fgfr3<tm1Dor> PMID:8630492; Fgfr3<tm1Llm>/Fgfr3<+> PMID:19073250
- Foxi1 (forkhead box I1): Foxi1<tm1Sven>/Foxi1<tm1Sven> PMID:12642503
- Fuz (fuzzy planar cell polarity protein): Fuz<Gt(OSTGST001398)Lex>/Fuz<Gt(OSTGST001398)Lex> PMID:21935430
- Gabra5 (gamma-aminobutyric acid type A receptor subunit alpha 5): Gabra5<tm1Twr>/Gabra5<tm1Twr> PMID:17021187
- Gabrb2 (gamma-aminobutyric acid type A receptor subunit beta 2): Gabrb2<tm1.1Twr>/Gabrb2<tm1.1Twr> PMID:17021187
- Gabrb3 (GABRB3, gamma-aminobutyric acid type A receptor subunit beta 3): Gabrb3<tm1Geh>/Gabrb3<tm1Geh> PMID:17021187
- Hoxa1 (homeobox A1): Hoxa1<tm1Ipc>/Hoxa1<tm1Ipc> PMID:11528388; Hoxa1<tm1Mrc>/Hoxa1<tm1Mrc> PMID:1346922; Hoxa1<tm1Rez>/Hoxa1<tm1Rez> PMID:15367676
- Igf1 (insulin-like growth factor 1): Igf1<tm1Arge>/Igf1<tm1Arge> PMID:11567053
- Igf1r (insulin-like growth factor I receptor): Igf1r<tm2.1Arge>/Igf1r<tm2.1Arge> PMID:22159122
- Kcne1 (potassium voltage-gated channel, Isk-related subfamily, member 1): Kcne1<tm1Sfh>/Kcne1<tm1Sfh> PMID:8982171
- Kcnj10 (potassium inwardly-rectifying channel, subfamily J, member 10): Kcnj10<tm1Lst>/Kcnj10<tm1Lst> PMID:12618319
- Kcnq1 (potassium voltage-gated channel, subfamily Q, member 1): Kcnq1<vtg-3J>/Kcnq1<vtg-3J>
- Kit (Kit proto-oncogene receptor tyrosine kinase): Kit<W-v>/Kit<W-v> PMID:5473311
- Lmx1a (LIM homeobox transcription factor 1 alpha): Lmx1a<dr-10J>/Lmx1a<dr-10J>; Lmx1a<bsd>/Lmx1a<bsd> PMID:23226461
- Man2b1 (mannosidase 2, alpha B1): Man2b1<tm1Psa>/Man2b1<tm1Psa> PMID:16014715
- Mctp1 (multiple C2 domains, transmembrane 1): Mctp1<dwnd>/Mctp1<dwnd> PMID:30217595
- Mitf (melanogenesis associated transcription factor): Mitf<Mi-wh>/Mitf<Mi-wh> PMID:4392283; Mitf<Mi>/Mitf<Mi> PMID:4392283; Mitf<Mi>/Mitf<+> PMID:4392283
- Mpv17 (MpV17 mitochondrial inner membrane protein): Mpv17/Mpv17
- Naglu (alpha-N-acetylglucosaminidase (Sanfilippo disease IIIB)): Naglu<tm1Efn>/Naglu<tm1Efn> PMID:17712420
- Nog (noggin): Nog<tm1Amc>/Nog<tm1Amc> PMID:20063299
- Osbpl2 (oxysterol binding protein-like 2): Osbpl2<em1Cya>/Osbpl2<em1Cya> PMID:35041619
- Otog (otogelin): Otog<tm1Prs>/Otog<tm1Prs> PMID:10655058
- Otos (otospiralin): Otos<tm1Cham>/Otos<tm1Cham> PMID:15632083
- Pax2 (paired box 2): Pax2<tm1Pgr>/Pax2<tm1Pgr> PMID:15242798; Pax2<tm1Mbu>/Pax2<tm2(Pax5)Mbu> PMID:10934015; Pax2<tm1Pgr>/Pax2<tm1Pgr> PMID:16916509; 1 more
- Phex (phosphate regulating endopeptidase homolog, X-linked): Phex<Hyp-Duk>/Y PMID:15029877
- Pou3f4 (POU domain, class 3, transcription factor 4): Pou3f4<tm1Cren>/Y PMID:10407036; Pou3f4<tm1Tno>/Y PMID:10464101; Pou3f4<tm1Tno>/Pou3f4<tm1Tno> PMID:10464101; 1 more
- Pou4f3 (POU domain, class 4, transcription factor 3): Pou4f3<tm1Rsd>/Pou4f3<tm1Rsd> PMID:23150788; Pou4f3<tm1Rsd>/Pou4f3<tm1Rsd> PMID:10452377
- Psap (prosaposin): Psap<tm1Suz>/Psap<tm1Suz> PMID:17167097; Psap<tm1Suz>/Psap<+> PMID:17167097
- Ror1 (receptor tyrosine kinase-like orphan receptor 1): Ror1<tm1Ymi>/Ror1<tm1Ymi> PMID:27162350
- Scrib (scribbled planar cell polarity): Scrib<crn2>/Scrib<crn2> PMID:21515572
- Sec24b (SEC24 homolog B, COPII coat complex component): Sec24b<krb>/Sec24b<krb> PMID:20215345
- Sig (sightless): Sig/Sig
- Six1 (sine oculis-related homeobox 1): Six1<tm1Mair>/Six1<+> PMID:12874121; Six1<Cwe>/Six1<Cwe> PMID:19389353
- Slc12a2 (solute carrier family 12, member 2): Slc12a2<tm1Dlp>/Slc12a2<tm1Dlp> PMID:10369265
- Slc25a13 (solute carrier family 25 (mitochondrial carrier, adenine nucleotide translocator), member 13): Slc25a13<hspn>/Slc25a13<hspn> PMID:29301908
- Slc26a4 (solute carrier family 26, member 4): Slc26a4<loop>/Slc26a4<loop> PMID:24760582
- Sobp (sine oculis binding protein): Sobp<jc>/Sobp<jc> PMID:16962269
- Tbx1 (T-box 1): Tbx1<nmf219>/Tbx1<nmf219> PMID:31550482
- Tgfb2 (transforming growth factor, beta 2): Tgfb2<tm1Doe>/Tgfb2<tm1Doe> PMID:9217007
- Thrb (thyroid hormone receptor beta): Thrb<tm3Few>/Thrb<tm3Few> PMID:12925699; Thrb<tm4Few>/Thrb<tm4Few> PMID:12925699; Thrb<tm1.1Syc>/Thrb<tm1.1Syc> PMID:12382103
- Tmprss3 (transmembrane protease, serine 3): Tmprss3<m1Ingm>/Tmprss3<m1Ingm> PMID:21454591
- Tpo (thyroid peroxidase): Tpo<tee>/Tpo<tee> PMID:24297261; Tpo<tee-2J>/Tpo<tee-2J> PMID:24297261
- Vangl2 (VANGL planar cell polarity 2): Vangl2<Lp>/Vangl2<Lp> PMID:18296642; Vangl2<tm2.2Mdea>/Vangl2<tm2.2Mdea> PMID:23986237
- Zeb1 (zinc finger E-box binding homeobox 1): Zeb1<Tw>/Zeb1<+> PMID:21980308; Zeb1<tm1.1Ajg>/Zeb1<Tw> PMID:21980308

Further genes annotated to more specific terms (200):
Cib2 Klhl18 Ercc6 Clrn1 Oc90 Baiap2l2 Sox2 Cmah Tectb Ppip5k2 Insc S1pr2 Ceacam16 Ids Gfi1 Kcnma1 Myo3a Celsr1 Cm Ntrk2 Tmtc4 rda Cobl Slc7a14 Hgf
Otoa Sod1 Nfkb1 Nptn Lhfpl5 Actb Tmc1 Barhl1 Lrp2 Tmem43 Srrm4 Pknox2 Tspan12 cir Hr Atp2b2 Slc4a7 Scarb2 hml Grxcr2 Lama2 Ptpn11 Slc17a8 Ercc8 Slc4a11
Ucn Otof Gpsm2 Chrna9 Msrb3 Mif Pax3 Col9a1 Smpx Tyrp1 Ildr1 pvt Espn Mcoln3 Atp6v0a4 Cacna1d hb Ror2 Bbs1 Elmod1 Spry2 Esr2 Jag1 Marveld2 Kcnq4
Tshr Hes1 Col4a3 Whrn Slitrk6 Prickle1 Slc44a2 Fgfr1 nmf118 Clic5 Pdzd7 Gsdme Slc1a3 Adgrv1 Dvl3 Bmp4 Slc12a7 Chd7 Lrp6 Mir96 Sox10 Loxhd1 Slc7a8 Espnl Myo6
Fas P2rx2 Eps8 Hoxb2 Bsn Pcdh15 m12Anu Crsl Ndp Notch1 Atoh1 Cldn9 Klc2 Gata3 Sun1 Casp3 Jag2 Calca Acan Fgf9 Polg Cldn14 Tmie Hes5 Slc19a2
Duox2 Idua Tprn Tub Syne4 Gjb6 Eps8l2 Grid1 Slc12a6 Wbp2 Ripor2 Gpx1 Actg1 Ercc1 Myo7a Mks1 Ocm Elmod3 Ush1g Shh Synj2 cosa Bbs4 Wfs1 Chrna10
Pls1 Gbx2 Mafb Tecta Tmem63b Cdc14a Cdkn1b Hoxa2 mix Ptk7 Cldn11 Cachd1 Cdkn2d Ngfr Rdx Lmo4 Pax8 Rest Thra Lrrn1 Ap1g1 Ap3d1 Cc2d2a Slc26a5 Gy
Hpn Usp53 Wdpcp Tomt Triobp Col11a2 Mkks Ntrk3 Alg10 Myo15a Fzd4 Cys1 Strc Fbxo2 Gas2 Map3k1 Vangl1 Ptprq Ush2a Fgf20 Pou1f1 Nr2f1 Ush1c Grxcr1 Fscn2
